Organism: Rattus norvegicus
Source: Reactome, Enrichment Map gene sets
Note: members projected from human orthologs

Genes (30):
- Adrb2 (adrenoceptor beta 2)
- Arrb1 (arrestin, beta 1)
- Arrb2 (arrestin, beta 2)
- Grk2 (G protein-coupled receptor kinase 2)
- Grk3 (G protein-coupled receptor kinase 3)
- Grk5 (G protein-coupled receptor kinase 5)
- Grk6 (G protein-coupled receptor kinase 6)
- Itga5 (integrin subunit alpha 5)
- Itgb1 (integrin subunit beta 1)
- Pde10a (phosphodiesterase 10A)
- Pde11a (phosphodiesterase 11A)
- Pde1a (phosphodiesterase 1A)
- Pde1b (phosphodiesterase 1B)
- Pde2a (phosphodiesterase 2A)
- Pde3a (phosphodiesterase 3A)
- Pde3b (phosphodiesterase 3B)
- Pde4a (phosphodiesterase 4A)
- Pde4c (phosphodiesterase 4C)
- Pde4d (phosphodiesterase 4D)
- Pde7a (phosphodiesterase 7A)
- Pde7b (phosphodiesterase 7B)
- Pde8a (phosphodiesterase 8A)
- Pde8b (phosphodiesterase 8B)
- Prkaca (protein kinase cAMP-activated catalytic subunit alpha)
- Prkacb (protein kinase cAMP-activated catalytic subunit beta)
- Prkar1a (protein kinase cAMP-dependent type I regulatory subunit alpha)
- Prkar1b (protein kinase cAMP-dependent type I regulatory subunit beta)
- Prkar2a (protein kinase cAMP-dependent type II regulatory subunit alpha)
- Prkar2b (protein kinase cAMP-dependent type II regulatory subunit beta)
- Shc1 (SHC adaptor protein 1)

Pathway: G alpha (s) signalling events
Identifier: 10184281
